Organism: Rattus norvegicus
Source: Gene Ontology annotations
Aspect: cellular component
Further genes annotated only to more specific terms: 22014
Evidence codes: IEA electronic annotation; ND no data

Genes annotated directly (1):
- Mir105 (microRNA 105): located in, IEA

Genes annotated directly: is active in, ND (25):
Pcdh1, Zpbp2, Clec16a, Gstcd, Nup188, Lpcat1, Rere, Lpp, Spink5, Il12rb1, Ttc9b, Cdhr3, Cxcr1, Irx1, Zfp688, Pigv, Fto, Cox8a, C5h6orf163, Lrrc34, Mesp1, Mir196a2, Ahsp, P4htm, Col6a5

GO term: cellular_component
A location, relative to cellular compartments and structures, occupied by a macromolecular machine. There are three types of cellular components described in the gene ontology: (1) the cellular anatomical entity where a gene product carries out a molecular function (e.g., plasma membrane, cytoskeleton) or membrane-enclosed compartments (e.g., mitochondrion); (2) virion components, where viral proteins act, and (3) the stable macromolecular complexes of which gene product are parts (e.g., the clathrin complex).
Identifier: GO:0005575
Synonyms: cell or subcellular entity; cellular component
Child terms with annotated genes: protein-containing complex (7169); cellular anatomical structure (21761)
